# HCA2 (AT5G62940) (part 2 of 6)

Organism: Arabidopsis thaliana
Source: AGRIS AtRegNet

DAP-seq targets, PMID 27203113, continued:
AT1G47340, AT5G28500, TIM8, AT1G78310, AT2G35155, COI1, AT1G32460, AT2G15160, AT3G52470, AT3G07565, AT5G27700, BAS1, AP2, AT3G14580, MT1A, AT3G26860, AT3G10470, NRAMP2, AT3G11590, AT2G25565, AT2G17960, AT5G28935, AT4G01580, BSK7, COAD,
MMZ3, SBT4.12, AT4G07890, AT1G22600, ORP2B, VSR7, GASA4, AT4G28005, SVP, AT1G25472, CYP84A4, SPPL2, AT5G25415, KT2, AT3G42570, AT4G07747, AT4G01600, AT5G08750, MIR165a, AT3G50695, AT2G39420, AT1G30260, ATGP4, NPX1, ZEU1,
UNE9, MDAR4, AT2G48160, ARO2, AT5G60710, AT1G61710, bZIP42, AT4G34950, TAF2, AT5G03230, AT1G67328, ECA1, AT4G07315, AT3G61900, AT1G08340, AT5G32678, AT5G65920, NST-K1, PMAT1, AVA-P4, PDF2.5, SDG29, CESA2, AT1G26450, ATB' ALPHA,
AT5G32654, AT5G33251, AT1G77910, AT5G04730, AT5G45280, AO, AT5G10200, CYP96A2, MYBL2, AT1G14460, ENODL18, TIFY8, AT3G24110, AT3G29570, AT3G19560, IDD16, AT2G40008, COP1, AT1G47810, GIS, AT1G33660, CPK25, AT5G63220, AT2G34290, AT1G19025,
AT5G66607, AT2G19920, AT3G12130, AT4G29550, SPL, MBF1C, AT1G72190, AT5G12150, AT2G39390, AT1G78280, AT3G43522, MBD3, TIP1;3, AT5G62030, ACS5, KIS, TCP2, HEI10, AT5G38200, WRKY29, AT2G39650, AT2G13665, WRKY8, AT1G36280, AT2G18810,
AT1G50020, RHF1A, AGL55, AT3G44070, AT2G13750, AT2G19100, AT3G26872, BLH6, AT5G32975, ROXY2, AT4G22485, AT4G16330, AT1G03440, AT5G63960, AT1G51890, GAD4, INO80, AT3G29270, AT3G58690, AT1G01225, AT5G35400, AOAT2, CLPR1, AT3G55677, AT1G77220,
IMPA-6, AT3G24240, AT3G21480, AT5G65370, WIN2, AT5G52050, AT4G23500, ALMT12, SNRK2-8, AT1G68670, AT3G01250, MIR166a, AT1G26860, AT1G56385, DIM1B, AT4G37250, AT5G63260, DGK7, AT5G10570, ACBP3, AT1G32172, PGSIP8, CLE19, AT2G13115, ARF16,
AT2G17305, AT4G33830, AT1G24420, AT3G09160, AT1G44740, AT5G22430, SNRK2.2, AT3G16060, ANNAT7, AT4G32440, AT2G14500, AHG1, DIR6, AT4G03030, AT4G29780, AT3G32894, HXK2, AT3G07310, AT3G48830, AT5G03880, AT4G08765, DOF2.4, AT5G28605, AT5G67490, AT1G63100,
AT4G35730, AT1G21670, AT1G19170, GSTU19, HAB2, AT2G34810, AT1G63640, AT1G77095, PDCB3, AT2G17442, AT2G03700, AT3G25700, AT1G09040, AT1G37020, AT4G14990, AT1G36890, ILL6, MPK20, AT2G41170, ATMYC1, AT4G22545, BGLU29, UBC6, AT2G03250, AT4G06553,
DIN2, AT1G73130, AT5G28785, AT2G04210, CPK18, AT2G06750, AT4G08570, AT3G53890, AT5G40910, CDPMEK, ATG12A, AT5G06730, AT5G14940, AT5G37445, AT5G49780, AT1G36240, SADHU8-1, AT1G78250, CRF7, AT5G16720, AT2G18780, AT1G08270, AT5G57887, RLP14, AT4G15750,
VGDH1, KUP5, AT4G27090, AT4G38070, AT4G02180, AT1G41860, AT3G44370, ROPGEF3, AT5G01990, AT4G29790, AT1G35330, AT2G19385, AT5G01200, AT4G34140, AT3G58800, AT3G29755, CARB, AT4G18975, SKIP6, AT1G49260, ftsh7, CAM5, AT1G19860, AT2G30460, AT4G21880,
MAP2A, AT5G62576, AT1G20135, AT5G62710, TPD1, HA5, SETH2, IAA32, AT5G40830, AT2G16560, DPB2, AT2G02640, AT1G29240, AT5G05400, AT5G66050, SGT1B, HRS1, AT1G01073, AT2G37900, AT2G40820, MOS11, AT1G34560, AT3G24790, DEG8, AT1G48625,
AT4G16045, AT1G35960, SOL1, AT3G26742, DEK1, ATXR6, AT1G19530, AT3G50040, AT1G26580, OZS1, AT1G35143, AT5G10310, UBC5, AAPT2, AT3G62890, AT5G25265, CSN5A, AT4G33870, AT1G42310, AT1G08800, AT5G58120, AT3G46190, AT3G49140, AT2G04480, AT1G80030,
AT3G50710, AT1G73600, AT4G07524, AT2G41225, AT5G59000, AT1G62660, AT5G55420, AT5G09620, SYP32, UBQ14, PUM17, MC5, AT1G67160, AT5G40150, AT1G23040, AT1G55525, UMAMIT27, OFP16, HR1, AT5G24940, AT3G44716, AT3G48208, AT4G10414, AT4G04320, AT4G17098,
AT3G61723, RPL9, AT5G38690, AT1G20990, RABA2c, SRFR1, AT1G21340, AT1G09980, AT1G36010, AT5G65240, PIRL2, AT1G09645, AT3G42690, AT3G29771, ENDO5, PLDALPHA1, AT3G20155, AT3G58080, AT1G73210, GID1C, AT5G62440, EXL2, FIP1, AT5G04610, AT1G36630,
AT4G04650, AGP2, XTH20, AT4G38760, AT4G04940, AT1G09820, AT5G39581, XYL4, AT5G33421, PDLP8, MES7, AT5G27967, AT3G61113, CIPK22, AT1G72340, NHL12, AT3G04850, AT3G43850, CPK1, CYP79C2, AT3G21610, ABCI11, AT2G16019, AT1G31520, LCR6,
AT5G48680, AT5G45180, AT1G03640, AT5G14495, AT3G19680, AT2G32730, SMP1, SARD1, HY5, AT5G26710, AT5G21535, PHT1;3, AT2G19610, SPIK, AT5G02580, AT2G21185, AT5G35753, MAPKKK14, PME1, AT1G44890, LCBK1, AT1G51805, AT2G38680, RKD5, AT3G30335,
AT3G57170, GTR2, SBP3, HDA15, AT4G12900, CYP81D5, AT2G19530, AT1G54550, AT4G15650, AT5G25530, AT2G34355, AT1G51380, AT1G61370, Cand1, MYB118, AT5G28262, AT5G08505, AT5G03330, MAKR4, AT3G27100, AT1G59535, AT3G25490, AT5G38310, AT3G12010, AT1G66920,
AT3G15357, AT2G05435, SWEET3, AT2G40620, MIR166d, AT5G25040, AT5G02350, AT1G67050, AT1G80960, AT2G41890, AT2G16620, AT5G64540, AT2G33490, CSTF64, LCR7, AT1G61090, AT3G62820, AT1G78020, AT5G20310, AT5G47900, AT1G53366, AT1G72490, AT1G11125, GAF1, AT4G14661,
BRL3, AT1G19560, AT3G18230, ECH2, AT4G24910, AT4G16490, AT5G58030, ORC3, AT5G37795, AT1G26470, NF-YB7, EDA14, AT4G08830, AT2G24693, RABA3, RLP38, AT5G58375, AT1G36980, MYB62, AT1G54217, Toc90, GLTP3, AS1, AT1G62214, AT5G38010,
LUP5, UGT84A1, AT5G48290, AT1G43040, AT3G21690, AT5G05220, AT1G24388, TTL2, AT2G14180, GA20OX1, AT1G26130, APC3, MYB85, ATB BETA, AT5G03380, AT2G07742, AT2G19130, CRY3, VHA-E2, AT1G20380, VCL1, AT4G31248, AT4G13730, AT2G37990, AT2G40630,
AT3G03341, AT1G28306, AT1G55680, ANNAT3, NF-YA9, AT4G14020, emb2742, AT5G59210, FOLK, AT5G38000, AT2G16670, AT2G21188, SYN4, AT1G77280, LSU2, AT1G77580, PEX22, AT3G50376, NF-YC6, AT5G50801, AT3G27883, ECA2, AT3G05345, AT4G32860, PUB38,
AT5G41765, AT3G06480, AT5G35240, AT2G26340, AT5G17073, AT2G39710, AT1G49050, AT3G59680, TK1b, AT1G50390, PUT4, AT3G43095, AT5G46200, PRPS20, THO7, CRR2, DML2, EBS1, AT3G44160, PMEPCRA, AKR2, AT3G58670, RSR4, ATK1, J2,
AT2G10965, AT2G36340, AGL46, AT2G19940, AT2G18580, MIR405a, PUM20, ABCB22, DGAT3, AT3G28918, SWEET13, CPL5, AT5G66815, AT5G58880, AT3G62920, AT2G44670, PP2-A1, AT2G47780, AT4G11375, AT1G65810, EBS3, AT5G24010, AT1G23050, AT4G36980, IMK2,
AT5G52495, ACYB-2, PSRP2, LOG6, AT5G42610, RHA3A, LAC17, BT4, AT5G42930, AT2G05786, AT1G33700, NF-YA2, UMAMIT1, AT5G19810, PLC9, AT1G31772, AT2G43500, AT2G34585, TUB3, AT3G59850, UGD1, BTS, GSTU25, FLA17, DEG14,
AT3G29110, AT5G61890, AT1G76290, AT2G23440, AT4G05500, AT3G06035, SULTR1;2, AT1G54820, GolS1, AT5G63410, AT1G58248, AT5G40250, OEP7, AT4G27740, AT1G17340, AT3G59720, CLPB3, AT3G27800, CLC-A, AT1G69170, AT5G62910, AT4G33060, AT2G43590, SWEET6, CYP705A1,
CYP71B38, AT5G39790, sks5, PARP1, AT2G27770, AT5G50000, COL2, HSFC1, SSP5, AT3G43960, ABCB2, AT3G03270, RPK2, MEE62, AT5G38780, GRF13, PYL6, MEE59, AT4G02715, AT1G69190, AT2G16595, AT5G56100, AT5G48970, AT3G13175, AT4G09670,
AT5G23350, AT3G58380, CRT3, IQD12, AT2G14450, AT1G50730, AT1G31040, AT2G05370, AT4G04985, MYB0, AT2G17970, TRM11, AT1G51670, AT5G56460, AT5G18540, AT3G19950, AT5G33360, AT1G66620, AT5G62660, ABS2, AT4G15610, TT10, AT5G15560, AT4G33980, AT2G40130,
AT2G36355, AT1G75570, AT3G52130, AT2G25800, NTT, DRB4, AT1G32280, LBD1, AHP2, AT2G38840, AT4G21780, AT4G04670, AT3G14120, AT5G26848, AT5G60160, DGK6, AT2G42560, AT5G46430, AT1G03730, MIR172d, AT5G11850, AT1G15670, AT2G14810, HAG2, AT5G24460,
TPS13, CNGC17, GolS2, AT3G05760, AT5G36990, AT1G30130, AT5G46220, SK9, AT2G46690, AT3G05570, RABG3d, ROL5, AT3G62650, AT5G47225, AT4G30310, AT2G36485, AT3G24690, AT1G33770, AT4G05018, PSB29, AFB3, AT2G05812, AT2G16225, AT1G66940, CHX9,
AGO6, AT1G65900, AT5G20750, NPY4, ICDH, RPS18C, RXF26, AT3G54804, AT1G73890, AT2G06080, AT1G60680, AT5G44150, AT5G52890, NIP5;1, AT5G55565, AT3G06145, AT1G32700, AT2G45630, AT5G24735, AT5G27860, AT3G59620, scpl14, RAP2.9, PC1, COR27,
AT3G24542, AT3G13580, AT5G46770, AT2G17525, AT3G05980, PUB18, AT2G19400, AT1G14010, AT5G44582, AT3G28550, AT4G06571, AT2G03960, AT1G06100, AT3G20610, AT3G17800, AT5G66840, AT4G13150, AT2G16110, QWRF3, MEE27, AT1G36225, AT1G22610, AT1G17780, AT2G37200, AT1G31550,
AT4G21950, AT3G43610, AT3G13070, AT4G13180, AT1G04380, GBF6, AT5G23100, AT3G48570, AT1G07580, SDG40, AGL42, XIG, CKX6, AT1G63770, AT4G02465, GR-RBP1, PGSIP6, AT5G57130, AT4G17370, AT1G20795, AT3G25450, AAE16, AT2G35613, APO1, FOLB2,
AT4G19730, AT3G30778, MIR391, MIR831, AT2G09900, AT2G41930, AT4G02030, 4CL1, PTL, AT2G01480, TUA1, AT1G75000, APK2B, AT5G16450, NSF, ROP10, AT2G19850, AT5G40450, AT1G23250, AT2G27950, SEC1B, OZF2, AT3G29800, AT2G27160, AT2G18570,
AT4G19720, AT1G75170, AT3G30220, AT1G25500, AT4G30970, AT3G50840, AT1G34150, AT5G65274, AT1G49370, AT1G35780, TCP5, AT4G18422, FLA14, AT4G03635, AT5G41761, CNGC5, MAN5, AGC1.7, AT5G10780, AT2G38410, AT3G58540, AT4G07770, AT5G42730, AT5G46620, AT4G31115,
AT3G30456, AT2G16586, AT1G07170, AT4G30030, AT3G29153, VGDH2, AT2G36410, MYB99, AT4G09875, UGE2, AT2G03955, ATM1, AT2G01060, AT4G08410, AT3G42320, AT1G44835, RGLG2, NRPB4, AT5G14690, AT5G24320, NAC069, AT5G49700, AT1G72200, AT2G10620, AT3G25630,
AT5G17070, bZIP70, AT4G16920, AT4G01990, G6PD1, PA200, MYB49, AT5G14995, AT1G09400, AT1G68700, BBC1, TRH1, TTA1, CPK24, AT3G17850, AT3G06435, THY-2, BPM3, AT2G38255, AT2G16881, AT1G29310, ARI13, AT1G50691, AT3G25727, AT3G19100,
AT5G45560, AT1G54440, AT1G35190, AT4G03200, AT3G29120, LUL4, AT5G14890, AT1G50650, AT2G12400, AT1G10417, CYP96A3, RTV1, SWEET8, AT4G15061, AT5G43210, TLP5, QQT2, CYT1, AT5G23240, AT3G57400, MYB54, AT1G07473, ACP5, AT3G47160, AT5G30628,
AT1G17744, AT1G20690, SCPL49, TOR, BZIP53, AT4G08510, AT1G79990, AT1G10747, AT3G33148, SKIP5, AT2G43420, SHY2, ENODL12, AT4G15630, AT4G16765, AT1G70420, AT5G28469, AT1G77090, CaS, ATATH8, AT5G52975, AT4G28840, AT2G34740, PGR3, ESC,
AT2G16580, PP2-A15, MEA, NF-YC8, scpl3, AT5G11240, AT3G07274, AT1G66210, AT5G50420, QSOX1, UBQ12, AT3G26040, AGL8, AT3G30712, AT4G08039, AT3G07810, AT2G36370, ER, AT4G16100, AT5G02590, AT3G30848, MAG1, AT3G41761, VHA-A3, BG_PPAP,
AT4G37409, NAS4, AT4G28300, MIR845a, AAPT1, AT4G39630, AT5G09430, AT3G17560, AT1G15450, AT3G48745, AT5G01010, AT5G55893, PLDALPHA3, AT1G67105, HDA2, AT4G33180, PIN1, PDIL2-3, AT2G12320, AT4G08054, MSL6, AT3G21330, MIR417, MYB37, AT5G02730,
AT4G15930, DEL2, AT3G57380, MYB16, NADP-ME3, GSTL3, OFP3, AT4G11300, SFR6, AT2G14200, AT3G46904, AT3G30212, AT5G16360, AT3G56610, AT5G48240, AT5G20885, FDM1, UBC20, AT4G10655, AT4G01533, CHR23, AT2G38900, AT1G47765, PSS1, AT2G25480,
LRB1, MT2A, AT5G46630, AT2G04041, AT3G60810, AT3G62988, AT4G08596, AT5G49170, AT3G28440, ELF4-L3, SUS6, BMY3, AT5G35334, AT2G18465, GLX2-5, AT1G18720, AT3G44810, AT1G70185, AT4G19452, AT1G14340, AT4G19160, AT3G57470, LTP6, AT5G48515, HAE,
CYP86A2, AT5G40800, PKP-BETA1, MYB17, AT1G43260, ERH3, AT5G51520, AT5G52750, AT2G43230, PAHX, LOV1, AT3G15380, MIR823, IGPD, AT2G35859, AT3G32115, AT4G19590, ABCG29, AIRP2, SYD, AT5G15110, RH39, NRT2:1, AT5G67430, AT4G22217,
EYE, CDC48, CLPR4, AT5G22310, AT5G05420, ABCG2, WRKY62, AT5G63190, MIR169b, MC8, J20, AT2G03291, AT3G28270, AT3G46700, PAP2, CKS1, AT3G54790, AT4G25330, SIP1, AT5G54480, AT1G58280, AT5G38320, RbcX1, AT5G35470, AT1G27640,
AT4G03113, AT3G15010, AT1G03830, RPL10B, CB5-E, SSR16, AT3G44704, ATN, AT2G44800, AT1G67325, AT5G10730, AT3G55180, AT1G64100, AT1G32930, AT3G13370, MLO13, WSD1, AT2G13380, AT4G33290, PP2-B7, NRPB8B, PLL2, SIP4, HK2, AT5G48060,
AT3G31314, AT4G20250, AT5G40130, ILA, AT3G50301, ARC5, AT5G24820, AT1G61160, AT4G21213, AT1G12620, AT5G22550, AT3G30455, DMT2, AT2G17140, LBD16, AT4G05510, DEG6, MYB115, MYB22, RGF1, AT1G72010, ZW9, NAC076, AT1G60783, SAMC1,
UBP1A, AT1G49560, AT4G03824, AT5G66740, AT2G39851, SHP1, FKF1, MYB36, AT1G26950, XIF, AT3G50390, WIP3, HCF136, AT5G23460, MAPR2, CDEF1, ROS4, SPH1, LCR81, SHV3, AT2G32905, GBF1, AT4G04078, AT4G23350, AT5G55950,
TMT2, AT4G35360, BBX29, ELP2, AT2G30120, RSW10, MIR172a, AT4G34220, CGLD27, AT1G53345, AT1G65050, AT5G02950, AT5G37970, AT1G65486, CCB3, AT1G13240, AT4G20930, PRAF1, AT2G32050, FRA3, AT3G22050, TRX2, LHCA4, AT3G52440, AT1G66245,
LPA2, AMI1, AT2G42330, AT5G42620, AGL79, AT5G56160, AT5G07150, RDR2, AT1G31540, AT4G39720, AT5G38037, AT4G09700, NIK1, AT4G01897, AT2G14940, AT2G24240, AT3G29639, GSTF10, AT5G44400, AT1G43715, AT3G15470, AT2G39280, EMB1290, AT3G27900, AT1G65032,
AT1G70900, AT1G52415, AT1G51290, CAT4, AT2G03540, DRNL, AT3G30834, AT4G08730, MAP65-7, AT5G39240, AT1G30540, AT1G19320, AT1G71700, AT1G69570, BPM2, DGL1, AT1G11362, PGRL1B, AT1G20823, AT3G06830, AT4G17670, AT1G51310, AT5G33075, TFIIS, AT2G36200,
AT4G03040, AT3G23680, SUVH7, ROXY1, AT3G15530, AT3G58290, AT1G30920, LPA19, AT5G56960, BGLU17, AT1G23150, AT1G36670, AT1G28160, AT5G10160, AT5G45310, BAM2, AT4G25835, AT3G18420, AT1G35900, PAPS3, AT5G16230, UGT85A5, AT2G03650, CYCB2;4, AT3G13020,
DD11, AT5G65180, BCP1, AT1G80610, AT3G58210, AT2G23690, ATCSLA09, AT1G02810, Hsp81.4, AGL23, AT1G70782, AT1G01300, AT5G65685, AT1G52750, BGLU2, AT5G35460, AT5G57040, AT3G21338, AT5G33428, AT4G13210, DRP5A, AT3G46420, AT3G53668, AT1G05170, AT2G42470,
MKK4, AT3G22240, STY2, AT4G12740, AT3G19660, ARF11, TUB5, CLE41, AT2G05390, EDA10, ELF4-L1, AT2G04930, AT2G35280, AT3G42353, AT1G06930, AT3G28010, AT2G05530, AUG6, AT3G28923, AT1G52770, AT2G14840, AT1G77680, AT3G44510, HB31, STI,
AT4G32100, AT5G20060, AT1G68350, mMDH1, CSY5, AT4G15420, ABCG14, AT3G02715, ANAC087, FLK, AT1G10260, AT1G35360, AT5G10235, AT5G22545, AT2G36550, AT3G16851, AT3G61020, AT1G07190, AT3G13280, AT3G28925, CYP704B1, AT1G76580, AT4G22520, MYB51, AT3G24230,
AGL58, AT3G10585, XPO1B, AT5G18005, AT5G24210, HAB1, GSTU27, TAF4B, SSN2, AT3G30852, AT5G43560, AT5G40020, AT5G39770, BPM6, AT1G64850, AT3G66652, AT2G05050, AT1G80360, AT1G77145, AT5G56075, AT5G41100, AT4G16040, GH3.4, SIB2, VDAC4,
HP6, CYP79B3, AT2G14692, AT1G13605, AT1G75530, NAC010, AT5G48130, AT3G13820, AT1G64380, LCR11, AT2G21510, AT3G22750, AT1G42420, CDPK19, PSAG, AT5G56690, AT3G54000, AT2G16730, AT3G51070, AT5G41970, AOP3, AT3G07340, AT3G43550, AT1G24310, AT5G66816,
SCI1, MYB109, AT4G15830, AT1G36942, REV1, QWRF2, AT5G29560, AT1G47530, AT1G55750, AT1G26720, AT4G09360, AT1G75190, AT5G39430, AT3G50620, CRY2, AT3G20430, AT2G18220, AT3G30393, AT1G12600, AT5G46040, AT4G04423, AT2G19200, AT5G08180, DFC, AT5G53500,
AT3G55640, AT5G50120, CRF3, MYR1, AT3G46730, AT2G32190, AT5G42840, BBX16, AT1G31250, HSF4, AT2G42460, AT3G48710, AT2G24420, VAP27-1, AT3G45673, AT2G20142, CM3, AT5G02530, AT4G17150, AGK2, AT2G17530, AT3G57500, HDA7, AT3G28153, AT1G38149,
AT3G17265, AT4G12750, AT5G52547, IQD28, TLP7, RCF3, AT1G79480, AT4G08760, RABA2D, ACA2, SULTR4;1, AT1G07747, IAGLU, AT5G38396, AT5G64680, PYL10, AT2G46787, AT2G44830, CAX2, AT5G34480, AT2G46200, AT2G25670, GDCH, AT3G22260, ARF3,
AT1G34160, AT4G25690, SKU5, AT5G27530, AT5G45220, AT3G13630, PIS1, AT4G15975, AT2G04490, PBS3, HCF164, GAPC1, AT5G23212, AT1G16750, AT5G62820, AT1G02180, AT1G04360, AT4G07390, ALE2, AT3G24700, AT2G38830, AT5G24050, AT5G32569, AT2G05441, AT5G62080,
AT1G76660, AT2G33760, AT5G48980, AT3G51930, AT1G78480, ATERDJ2B, AT1G26540, NCS1, EPS1, AT1G48830, AT2G13295, GLR2.2, AT5G15390, AT5G38980, GSTU13, AT5G42860, EIL3, BOR1, TET15, AT3G21530, AT5G45480, AT4G39830, AT1G53560, AT1G53210, NRPB2,
PCME, AT1G68250, AT3G13510, MYB95, AT2G07716, RSZ22, RIPK, AGD2, AT2G40350, AT1G70280, AT1G77655, AT5G47920, AT3G55670, AT1G66020, AT5G15200, AT5G50130, KCS2, AT5G02220, POR C, AT3G25510, MLO14, AT5G38393, AT5G55270, AK-HSDH II, AT5G17190,
CYCB1;5, AT3G13525, AT5G10970, AT2G17060, AT1G02681, AT5G48860, AT1G65720, PIN6, AT2G40765, ENDO3, AT4G01530, MPK10, AT5G38900, AT5G03870, AT3G27870, AT5G65100, USPL1, AT1G69760, PSD3, AT4G25300, NIP2, RPL18AA, AT3G26265, RIC1, EXPA19,
AT1G69430, SGR4, AT3G47130, AT3G10130, AT3G50810, CZF1, AT5G34849, APRL6, AT2G01755, AT4G08630, IAA12, NUDX23, MYB66, AT5G45428, AT4G32340, AT1G06170, AtkdsA1, AT5G35932, AT4G12500, RTFL10, AT1G15650, KMS2, CAD1, CLPP3, AT3G47890,
AT3G58310, LYM2, AT3G63233, AT3G47140, AT5G59270, AT4G16670, AT5G35810, CIPK2, AT5G46850, AT3G49030, AT1G77660, AT2G27440, NRT2.6, AT5G33259, AT5G66650, AT2G14160, AT3G19800, MLH3, AT5G57710, AT3G14395, AT1G79510, AT3G42240, AT2G13469, AT1G06020, CSLD2,
AT1G69252, AT1G63240, GAUT13, AT4G17960, TIN1, AT1G78850, QS, TPPI, AT5G03705, AT5G53144, AT1G03070, Cand8, AT1G47460, AT1G20800, SRC2, AT2G02630, AT5G26080, AT1G13630, AT4G02055, AT3G22555, AT2G16750, RHS19, AGL36, AT4G08033, PP2-A6,
AT1G33740, AT5G26150, AT1G21528, AT3G23160, JR1, PUP3, AT5G49870, AT5G41500, AT5G03320, ECA3, AT4G06533, CYP71A21, AT4G18000, AT2G34620, AT4G18530, ABCI16, LHT2, AT2G32295, GDU6, TIM23-1, SYP122, AT5G39785, AT2G24530, AT3G01430, A/N-InvC,
AT1G07135, AT3G58877, AT1G47310, AT1G63860, AT5G35540, AT5G16520, PKL, CES101, SPPL5, AT3G42140, AT5G56570, AT1G79780, AT2G22050, AT3G15870, HVA22J, AT2G30933, AT3G02640, ANNAT1, SIAR1, AT2G19120, AT2G25280, bZIP6, ACS, AT1G42650, AT1G31690,
IPT7, AT3G57250, ATRER1C1, AT3G32047, MNS2, AT3G27210, AT2G18740, AT4G16451, AT3G50640, VAMP713, AT5G53410, GH9B6, ZCF61, PYL12, AT1G04778, AT4G36180, AT4G08115, AT5G20820, PDAT, AT2G36885, AT2G04800, AT3G59210, AT2G27680, XTH33, AT2G43110,
AT4G18850, AT4G10860, AT4G35510, AT2G47250, AT5G10060, ROPGEF2, AT5G34871, AT1G80060, AT5G46874, CHX17, AT3G30710, NTT1, AT1G64910, AT3G47120, LBD11, AT2G40955, MYB3R-3, AT5G45960, AT1G76590, AT1G71528, XND1, MBP2, RKL1, CYCP4;1, AT3G44240,
DNF, AT4G00160, AT2G04090, AT5G49770, EXO70A1, AT3G27290, SKS2, MYA1, LATE, SINAT2, AT4G01130, APG7, AT2G14630, AT3G43250, AT3G44640, AT4G02120, AT3G51720, AT2G14247, NMT1, AT4G07430, PIP5K3, AT5G65480, AT3G23370, AT1G10900, AT3G30690,
AT3G22580, SEOR1, AT1G31440, AT1G36185, BPS2, AT1G14755, AT2G38730, AT1G53285, LURP1, AT5G51150, AT2G14400, AT3G19085, AT4G23530, AT3G07320, scpl18, AT4G29520, AT5G30584, AT1G48220, AT1G52540, AT2G46640, AT3G02390, AT3G29738, ABIL3, AT5G08075, AT1G05070,
AT1G22460, FAF2, AT3G30245, AT3G58320, AT3G31365, AT5G56990, AT3G15750, AT3G44755, AT5G56590, GTC2, AT1G07300, ZFP8, AT4G13263, AT1G26330, MAF5, ARP4, SQP2, PMR6, AT3G44220, AT3G06770, ASPG1, AT3G29690, AT5G42895, AT1G32530, AT5G34882,
AT1G51200, AT4G02005, AT3G12180, IRX9-L, AT5G10110, AT4G30500, LACS1, EMB2752, RWA3, MEE29, MIR160b, AGL12, SS4, AT3G29420, AT2G20170, MIR778, IPT3, AT1G30280, AT1G13640, AT2G07270, cwINV6, ABCB24, AT5G58784, AT3G17400, AT2G23780,
Hsp70-15, AT1G31780, AT1G80133, RUG1, LEC2, AT2G18540, AT1G06810, BGLU6, AT5G37330, LCR73, ATS1, AT2G03360, AT3G19663, AT3G52527, AT3G60210, AT1G62790, CIB1, AT5G36001, AT4G23380, AT4G19110, SGF29a, AT4G37280, AT1G72840, AT3G22660, RVE1,
AT5G64250, AT5G08450, AT1G72580, TBL14, AT4G32140, AT3G28780, AT1G05060, AT2G02103, AT5G58100, Cpn60alpha2, DAG1, SAM-2, AT5G66670, TET7, AT2G07160, AT1G32690, ERD7, HKL3, MYB79, AT1G79170, LEJ2, AT1G27520, IPK2BETA, AT4G39753, AT3G49100,
AT5G50990, AT2G21460, MGL, AT5G22930, MYA2, AT5G27550, AT1G49200, PUB13, AT5G08690, AT4G01330, UVR8, OMT1, AT1G60310, BT2, MYB81, AT2G40270, AT3G28243, LAC12, DELTA-VPE, RIP5, SPS1, SHT, AT4G18380, SRP3, ATS2,
WAKL1, MTN1, AT4G12825, AFP1, LFY, GATA5, HDK, AT2G10970, RLP44, CPK7, ATDOF4.2, AT5G45630, ACS7, AT3G26670, NUDT9, AT5G33330, EDS5, AT1G53440, AT4G04547, AT5G44850, SMZ, SYP31, ASF1B, AT1G68240, AT4G29680,
AT4G20790, AT1G52470, AT5G18230, MEMB11, AT2G06002, AT5G14530, CSI1, HAT14, AT2G40430, AT3G42178, AT2G31335, AT1G62450, FRA1, AT4G25410, AT4G36580, WDL1, BON3, SHB, AT5G01700, AT5G44940, EMB3006, UGT71C3, MST1, AT1G36035, AT2G45750,
AT4G07945, AT2G32520, AT4G35370, ATKRS-1, AT2G37220, AT3G17250, AT2G36440, AT1G49580, AT5G05100, AT1G35420, FAH2, AT5G15940, MYB9, AT3G23930, AT4G06489, AT5G35604, AT1G06340, IWS1, IQD14, ABCA11, AT1G12080, ADR1, AT4G07583, AT4G12090, MIR169k,
WDR55, AT3G32980, AT5G32625, AT4G34790, AT1G04445, AT5G56369, AT1G16510, NF-YA6, AT1G61667, ARI16, HAT2, AT2G41020, AT2G46940, AT1G51538, AT1G75620, AT5G57730, AT5G48780, NIG1, AT5G63480, TLP1, TBL5, ZPR1, UBQ3, AT5G33000, ESE2,
AT3G46345, APD1, AT5G11840, AT1G77640, GSL04, AT4G16870, AT3G20650, AT3G12545, AT5G05365, TEM1, YUC6, HB-8, AT2G44530, AT3G45990, AT5G41020, AT3G30390, D6PKL1, RIC7, AT5G23430, AT1G43330, AT1G37057, AT3G26430, NAC6, AT5G28671, BZIP60,
PHO2, AT1G11960, AT1G32890, AT3G18773, UBC14, AT5G35780, PUCHI, AT3G28295, AT2G10405, ACR12, AT4G30350, AT5G52270, MSR2, AT3G48344, AT1G70780, AT4G30410, AT3G15055, AGL14, EVE1, XTH8, AT2G01240, GGR, HEMG2, AT2G15840, DGR1,
CYP71B12, AT2G02060, AIP2, AT4G39690, AT1G76010, AT3G28430, AT4G01090, AT5G01110, POL, AT1G69420, AT4G00780, NHX1, GLUR2, VPS35B, WSIP2, RALFL28, HEC2, CB5-B, AT1G36927, AT2G28507, AT5G48465, TOE3, AT2G31215, ALA3, AT5G23910,
GA3OX4, CSLE1, DGK4, GRIK2, AT1G30910, AT4G16200, AT1G66450, AT3G13898, AT4G24760, AT1G59453, MYB86, AT3G16210, BHLH32, GAE4, AT1G06420, MIR472, KINESIN-13A, G3Pp1, AT5G51920, AT1G45231, TPS02, AT5G47860, SD2-5, PFK7, AT1G75394,
AT3G21320, UGT71B1, AT5G50070, AT5G57120, AT3G27330, AT4G25433, AT1G32520, AT5G11460, NAF1, AT3G26747, AT5G39090, AT5G44680, U2B'', PMT1, AT4G32960, SQS1, AT1G26798, AT2G22600, PLDDELTA, AT2G30700, MYB29, AT2G42040, AT4G35240, AT3G12730, WNK2,
AT1G31940, NAK, HMA5, DPMS3, AT1G69520, ADR1-L2, AT1G69400, AT5G38720, UPL6, AT5G23908, AT3G44235, IQD30, EBS, POK, AT3G09540, AT5G25420, GH9B13, AT4G04655, AT1G15320, YSL3, AT4G06632, AT5G33624, AT1G35880, AT2G19880, AT3G44150,
AT4G02200, AT5G27925, AT3G58560, HVA22H, SBT1.3, AT5G64420, UMAMIT20, AT4G17215, AT3G52905, AT3G48410, AT4G16560, AT3G50650, SHOC1, RUP1, GUT15, AT4G39952, CDC20.4, AT5G47610, AT3G03280, EBP, AT3G13250, AT1G51035, SAP130a, KAB1, AT5G05350,
AT4G24110, GLN1;4, GBSS1, SDD1, PXMT1, AT1G20500, BG5, MIF3, RABA4C, AT1G30600, RHA3B, AT5G48510, CYP97B3, OFP13, SQE3, AT2G43550, BCAT7, DRB3, AT3G30280, AT1G70518, APRR6, AT3G42717, AT3G63360, MIR166f, AT1G33709,
AT3G43500, AT3G06530, AT5G13030, SYP112, AT5G51590, AT5G07685, CHX24, AT3G29636, AT3G12915, AT1G75295, HMT3, WNK9, CR4, AT4G36270, AT1G21560, AT4G31695, CYP81D1, AT1G59740, AT1G08440, AT3G56370, AT1G77800, GSTU4, AT5G28664, AT5G22150, ERF104,
AT5G49900, AT5G39330, AT1G42480, AT4G12432, AT5G57210, AT4G19239, AT5G53850, ArRABA1h, NAC073, AT5G49410, AT5G46080, NRPD4, NHL1, AT1G67785, AT3G50764, AT3G55665, AT5G37960, AT5G20030, AT5G23989, SCRL12, GSTU10, AT4G35750, AT5G29975, AHL1, AT2G20280,
AT1G71900, AtCDC48C, AT1G49500, AT4G31985, AT5G54210, AT4G18630, AT4G06595, AT1G01115, KNU, AT3G56880, AT4G20830, AT2G03933, AT3G19230, CHB3, AT1G66760, AT3G54120, AT5G08440, ATSERAT3;1, AT2G14220, AT4G33800, AT5G23700, HHP1, AT1G16550, AT1G52560, AT5G05330,
AT3G62460, BSK1, AT1G03040, AT1G13680, AT1G60230, CP31B, AT4G38900, AT1G75717, AT2G03470, AT3G30150, SUB1, AT5G22791, AT2G25910, RIP2, EMB2753, REV, AT1G77260, DRP4C, AT5G28560, AT3G24580, AT4G30020, AT1G18660, GBF4, ROC5, AL7,
RAD52-1, CRR3, AT5G38570, AT3G19500, AT5G24000, ACS10, AT4G22900, AT1G27008, AT1G48325, FBP7, JAZ5, BON2, AT2G42450, AT4G35905, AT2G46250, AT3G48440, AT4G26990, MAPKKK19, HCF208, AT2G23830, AT3G19790, AT1G79420, B160, EDF3, AT1G02080,
AT2G04700, PTF1, AT2G30160, AT4G02170, PDE338, AT2G30600, CYCA1;2, AT2G14390, BUBR1, AT3G56470, AT4G29970, AT4G03823, AT1G77570, PRX52, CDT1, AT3G15970, AT3G03680, AT3G19895, UGT76E1, ACA8, AT3G18950, LINC3, emb2731, AT2G07215, ESE3,
AT2G27780, AT1G49140, AT4G24780, AT4G10603, GRP16, AT2G31810, AT5G28053, AT1G33450, AT5G47550, AT2G14206, GRP2, PIF4, AT1G28500, CBL, ERO2, AT4G19150, HA3, AT3G44605, AT1G71480, AT2G04675, AXR4, AT5G42950, NOV, UBP20, AT1G55840,
AT4G08406, ELP6, AT1G24735, AT1G02020, AT5G05130, LCR24, AT2G35820, AT3G14560, PXY, AT5G49380, AT1G21065, TSC10B, AUF1, AT1G02370, AT4G38050, ZPR4, AT5G49320, AT5G18590, AT3G18340, RPS28, AT5G27880, AT3G04445, AT3G06180, TPR9, ZIP7,
AT5G38005, PBC2, AT5G60470, AT1G77830, AT4G37290, AT5G26286, UGT73C6, AT5G15010, AT1G13610, AT2G29210, WES1, AT2G17610, AT5G04267, AT5G46170, AT3G29773, AT5G50780, SCRL20, AT3G27470, SUF4, TT12, AT3G43715, AT3G30737, AT3G43524, AT1G23920, AT4G31880,
MBD9, AT3G02500, AT3G18870, AT5G47980, AT1G31274, AT4G22250, AT1G34010, AT5G33253, BTI2, TOPP6, RCI2A, AT1G26990, AT4G30150, CDKB2;2, AT3G53820, CYCA3;4, AT3G57200, LRL1, AT1G68040, AT2G10830, PPOX, AT4G31100, AT1G30282, HVA22F, UBP8,
AT1G31990, AT1G31875, AT1G61330, QWRF8, LURE1.2, AT5G50040, MEKK3, AT5G26160, AOS, AT3G07270, AT5G11070, AT5G57480, AT4G26120, AT3G13225, AT1G25260, SFP1, TET12, AT1G33607, AT5G12310, AT4G39300, GALS3, AT5G57035, STP1, BSK8, MIR169m,
AT5G53740, AT3G43432, RABA1d, TPPH, AT1G56612, AT5G33285, AT4G30825, AT2G35260, UBP19, AT2G12450, NERD, KCS21, AT2G26210, HEMA2, AT3G29410, AT3G26850, PG1, AT1G72430, AT2G34120, MIR395e, AT5G43822, AT5G50115, MSH3, AT3G57990, AT5G64460,
AT1G23620, CYP71B27, LCR69, HIRA, AT4G19950, NTF2B, PROPEP2, MIR866, AT4G23364, GHS1, AT5G62950, AT1G54020, AT1G56390, NATA1, ARR11, AT3G58030, AGP15, CRF9, AT1G43245, HB2, ELF4-L4, AT5G14160, AT3G59320, PRK5, AT5G65980,
AT3G45095, KUP9, AT5G37480, AT5G14230, AT5G18950, AT5G28073, ATCHR12, AT1G05340, HVT1, AT5G26100, ZIP8, AT2G05914, AT2G28085, RR2, AT5G56520, emb1067, AT4G32670, AT3G44630, GTE6, AT5G52670, NAC001, AT1G30550, AT4G24310, AT1G43060, AT1G24575,
GT-1, AT2G13705, AT4G36925, AT4G21170, ADK1, AT4G37520, AT1G44040, APC2, AT2G05330, AT1G77040, AT4G16090, AT5G37150, AT3G06160, RHF2A, AT2G22790, UBC26, AT1G61760, SEX4, AT1G76600, NRT2.4, EXO70H4, AT1G49470, AT4G03695, AT1G27670, NRT2.2,
NIT2, AT5G06750, AT1G59660, MLO2, AT5G07620, AT3G21295, KLCR2, MLP168, AT1G74875, RAP2.7, AT3G63320, AT1G52140, AT5G37160, AT5G47160, AT3G05160, AT5G47420, AT2G34238, GSTT2, AT1G22065, AT4G24231, AT3G52748, AT1G74240, NAC103, CBF2, TBL22,
MAPKKK16, AT1G28000, AT4G31810, AT4G21500, AT4G21366, SRF1, AT3G28005, AT4G24170, PRE1, AT5G56380, PERK15, NUP1, AT2G05980, AT3G27550, AT1G62695, AUR1, AT3G51140, AT2G40081, AT2G41790, GSTF3, AT3G16750, AT5G52882, AT1G72416, AT5G41605, AT1G63750,
AT5G12340, AT5G27850, DIN11, BETA-OHASE 1, AT1G75920, AT5G08090, AT1G35200, AT4G27415, AT5G35732, PDIL1-3, AT5G57655, AT3G15420, AT4G35720, AT2G15800, AT4G15000, AT1G02650, NEK6, AT4G16410, AT3G06970, AT5G03775, AT1G44641, AT5G19700, AT3G25210, AT2G31490, AT1G19000,
AT5G49350, AT2G07150, AT2G15012, UBP21, CRLK1, OPT3, AT3G29034, CKX7, EXT4, ZFP1, AT2G19310, DRM3, LPLAT2, AT4G27660, RGF7, AT1G55800, AT3G44610, LCR20, HCF109, CYP89A2, AT3G11490, AT1G23980, ALY3, AT3G50808, PPC3,
AT2G24810, ET2, AT3G59440, AT3G07790, EMB3012, ROT3, AT2G11630, MMH-1, AT1G63520, AT1G13520, MYB77, AT1G78810, AT3G52260, AT1G20760, CKA2, TOZ, MIR159b, AT5G65260, AT1G77530, LACS8, AT5G42280, NAC085, AT3G05320, AT2G32415, GRP23
